Organism: Candida tropicalis MYA-3404
Source: Gene Ontology annotations
Aspect: cellular component
Evidence codes: IEA electronic annotation

Genes annotated directly (1):
- LAT1 (dihydrolipoyllysine-residue acetyltransferase): part of, IEA

GO term: pyruvate dehydrogenase complex
A multi-enzyme complex that catalyzes the oxidative decarboxylation of pyruvate to form acetyl-CoA. The complex comprises multiple copies of three enzymes referred to as E1, E2 and E3: pyruvate dehydrogenase (E1, which may be a homodimer or a heterotetramer of two alpha and two beta subunits, depending on species), dihydrolipoamide S-acetyltransferase (E2), and dihydrolipoamide dehydrogenase (E3). Additional proteins may also be present.
Identifier: GO:0045254
Synonyms: pyruvate dehydrogenase complex (lipoamide)
Parent terms: is a alpha-ketoacid dehydrogenase complex; is a acetyltransferase complex
